Organism: Homo sapiens
Source: GenCC gene-disease validity submissions

Genes (1):
- MAGEL2 (MAGE family member L2): definitive (autosomal dominant, ClinGen) PMID:17893678 PMID:20876615; definitive (autosomal dominant, Illumina) PMID:20876615 PMID:24076603; strong (autosomal dominant, Labcorp Genetics (formerly Invitae)) PMID:192088 PMID:17728320; definitive (autosomal dominant, G2P) PMID:24076603 PMID:26365340; 2 more

Disease: Schaaf-Yang syndrome
Identifier: MONDO:0014243
